GO term: basic amino acid transport
Species: Candida tropicalis MYA-3404
Database: Gene Ontology annotations
Description: The directed movement of basic amino acids, amino acids with a pH above 7, into, out of or within a cell, or between cells, by means of some agent such as a transporter or pore.
Identifier: GO:0015802
Parent terms: is a amino acid transport
Aspect: biological process
Evidence codes: IEA electronic annotation

Genes annotated directly (1):
- CAN1 (Can1p): acts upstream of or within, IEA
